Transcription factor: Zbtb11 (zinc finger and BTB domain containing 11)
Species: Mus musculus
Database: DoRothEA
Confidence scale: A (highest, curated) to E (lowest, predicted from motifs or co-expression)

Confidence C, positive mode of regulation (21):
- Yy1 (YY1 transcription factor)
- Elk4 (ETS transcription factor ELK4)
- Kdm5a (lysine demethylase 5A)
- Adam17 (a disintegrin and metallopeptidase domain 17)
- Gabpa (GA repeat binding protein, alpha)
- Ube2d3 (ubiquitin-conjugating enzyme E2D 3)
- Gtf3c3 (general transcription factor IIIC, polypeptide 3)
- Azin1 (antizyme inhibitor 1)
- Zbtb35 (zinc finger and BTB domain containing 35)
- Erbin (Erbb2 interacting protein)
- Cggbp1 (CGG triplet repeat binding protein 1)
- Cept1 (choline/ethanolaminephosphotransferase 1)
- Sec22b (SEC22 homolog B, vesicle trafficking protein)
- Ppp1r15b (protein phosphatase 1, regulatory subunit 15B)
- Gna13 (guanine nucleotide binding protein, alpha 13)
- Uspl1 (ubiquitin specific peptidase like 1)
- Ro60 (Ro60, Y RNA binding protein)
- Vcpip1 (valosin containing protein (p97)/p47 complex interacting protein 1)
- Fbxo28 (F-box protein 28)
- Uchl5 (ubiquitin carboxyl-terminal esterase L5)
- Ap1ar (adaptor-related protein complex 1 associated regulatory protein)
